Gene list: Glossopharyngeal neuralgia
Species: Homo sapiens
Database: Enrichr library Rare Diseases AutoRIF Gene Lists
Set type: genes associated with a disease
Resource: https://amp.pharm.mssm.edu/geneshot/

Genes (60):
CNP, BORA, FOS, ABR, GFRA1, C3, CIT, SCNN1G, PRKN, LEPR, C2, MARCO, SLN, FAS, SRM, TLE5, GDNF, BCR, NSF, KY, CBS, CD2, RET, PDF, BPI,
FAP, MOS, AIDA, MAL, MSC, MVD, GAN, POLE, TG, ARC, NISCH, GNS, SRI, SAG, ANG, CD4, ADA, AFP, RHO, COIL, CORT, MSN, NPS, FER, TRPM5,
GPHN, VIM, POMC, SPN, NGDN, TCAP, NIN, SRGN, GFAP, CD36
